microRNA set: DNA endonuclease activity (GO:0004520)
Species: Mus musculus
Database: miEAA, GO Annotations indirect mature

microRNAs (62):
- mmu-miR-139-5p
- mmu-miR-150-5p
- mmu-miR-466c-3p
- mmu-miR-5127
- mmu-miR-181a-5p
- mmu-miR-466l-5p
- mmu-miR-665-3p
- mmu-miR-466f
- mmu-miR-532-5p
- mmu-miR-34b-5p
- mmu-miR-466o-3p
- mmu-miR-449b
- mmu-miR-3113-5p
- mmu-miR-706
- mmu-miR-3474
- mmu-miR-3110-5p
- mmu-miR-709
- mmu-miR-1946b
- mmu-miR-1981-5p
- mmu-miR-298-5p
- mmu-miR-302b-3p
- mmu-miR-876-5p
- mmu-miR-466m-3p
- mmu-miR-1b-5p
- mmu-miR-5135
- mmu-miR-291a-3p
- mmu-miR-3089-5p
- mmu-miR-1946a
- mmu-miR-466i-5p
- mmu-miR-449a-5p
- mmu-miR-1195
- mmu-miR-10b-5p
- mmu-miR-295-3p
- mmu-miR-1199-5p
- mmu-miR-105
- mmu-miR-3102-5p
- mmu-miR-466i-3p
- mmu-miR-546
- mmu-miR-466b-3p
- mmu-miR-1971
- mmu-miR-675-5p
- mmu-miR-302a-3p
- mmu-miR-10a-5p
- mmu-miR-466f-3p
- mmu-miR-3082-5p
- mmu-miR-34c-5p
- mmu-miR-511-5p
- mmu-miR-466k
- mmu-miR-339-5p
- mmu-miR-329-3p
- mmu-miR-804
- mmu-miR-26a-5p
- mmu-miR-302d-3p
- mmu-miR-759
- mmu-miR-34a-5p
- mmu-miR-5125
- mmu-miR-466p-3p
- mmu-miR-362-3p
- mmu-miR-294-3p
- mmu-miR-449c-5p
- mmu-miR-690
- mmu-miR-466d-5p
